Relations of Homo sapiens EFNB2 in MSigDB transcription factor motif sets, through Pathway Commons

EFNB2 has its expression controlled by ESR1; ESRRA; LEF1; PAX4; ZBTB14; ZEB1.